Organism: Rattus norvegicus
Source: Gene Ontology annotations
Aspect: biological process
Evidence codes: ISO sequence orthology

Genes annotated directly (3):
- Zic3 (Zic family zinc finger 3): involved in, ISO
- Nanos2 (nanos C2HC-type zinc finger 2): involved in, ISO
- Piwil2 (piwi-like RNA-mediated gene silencing 2): involved in, ISO

Genes annotated directly: acts upstream of or within, ISO (4):
Crebbp, Tfap2c, Pou5f1, Prdm14

Further genes annotated to more specific terms (1):
- Jmjd1c (jumonji domain containing 1C)

GO term: germ-line stem cell population maintenance
Any process by which an organism or tissue maintains a population of germ-line stem cells.
Identifier: GO:0030718
Parent terms: is a stem cell population maintenance
Child terms with annotated genes: male germ-line stem cell population maintenance (1)
